Gene set: Preadipocyte Progenitor cell:Adipose Tissue
Species: Homo sapiens
Database: Enrichr library CellMarker Augmented 2021
Set type: marker genes of a cell type
Resource: http://biocc.hrbmu.edu.cn/CellMarker/

Genes (101):
- DCN (decorin)
- DPT (dermatopontin)
- FNDC1 (fibronectin type III domain containing 1)
- ADGRL4 (adhesion G protein-coupled receptor L4)
- ELN (elastin)
- THY1 (Thy-1 cell surface antigen)
- PRRX1 (paired related homeobox 1)
- SPARCL1 (SPARC like 1)
- ADGRF5 (adhesion G protein-coupled receptor F5)
- ITGA9 (integrin subunit alpha 9)
- ANGPTL2 (angiopoietin like 2)
- ADAM33 (ADAM metallopeptidase domain 33)
- ACVRL1 (activin A receptor like type 1)
- SGCD (sarcoglycan delta)
- LYVE1 (lymphatic vessel endothelial hyaluronan receptor 1)
- COL6A3 (collagen type VI alpha 3 chain)
- ISLR (immunoglobulin superfamily containing leucine rich repeat)
- RAMP2 (receptor activity modifying protein 2)
- FHL5 (four and a half LIM domains 5)
- AQP1 (aquaporin 1 (Colton blood group))
- MMP2 (matrix metallopeptidase 2)
- OLFML1 (olfactomedin like 1)
- ADAMTS2 (ADAM metallopeptidase with thrombospondin type 1 motif 2)
- SHROOM4 (shroom family member 4)
- SLIT3 (slit guidance ligand 3)
- VSTM4 (V-set and transmembrane domain containing 4)
- SYNPO2 (synaptopodin 2)
- ITIH5 (inter-alpha-trypsin inhibitor heavy chain 5)
- TCF4 (transcription factor 4)
- LRRC32 (leucine rich repeat containing 32)
- DAAM2 (dishevelled associated activator of morphogenesis 2)
- PDGFRA (platelet derived growth factor receptor alpha)
- VWF (von Willebrand factor)
- RUNX1T1 (RUNX1 partner transcriptional co-repressor 1)
- FBN1 (fibrillin 1)
- FMOD (fibromodulin)
- EDNRB (endothelin receptor type B)
- SPARC (secreted protein acidic and cysteine rich)
- C1S (complement C1s)
- C7 (complement C7)
- MEOX2 (mesenchyme homeobox 2)
- PRELP (proline and arginine rich end leucine rich repeat protein)
- TEK (TEK receptor tyrosine kinase)
- VCAM1 (vascular cell adhesion molecule 1)
- ITGA8 (integrin subunit alpha 8)
- RHOJ (ras homolog family member J)
- ECSCR (endothelial cell surface expressed chemotaxis and apoptosis regulator)
- COL1A2 (collagen type I alpha 2 chain)
- CALCRL (calcitonin receptor like receptor)
- A2M (alpha-2-macroglobulin)
- LMOD1 (leiomodin 1)
- FIBIN (fin bud initiation factor homolog)
- MXRA5 (matrix remodeling associated 5)
- CYYR1 (cysteine and tyrosine rich 1)
- GJA4 (gap junction protein alpha 4)
- ACTA2 (actin alpha 2, smooth muscle)
- LUM (lumican)
- PDGFRB (platelet derived growth factor receptor beta)
- ASPN (asporin)
- ROBO4 (roundabout guidance receptor 4)
- COL3A1 (collagen type III alpha 1 chain)
- PCDH18 (protocadherin 18)
- C1R (complement C1r)
- EMCN (endomucin)
- COL14A1 (collagen type XIV alpha 1 chain)
- MEDAG (mesenteric estrogen dependent adipogenesis)
- ECM2 (extracellular matrix protein 2)
- LAMA2 (laminin subunit alpha 2)
- CLEC14A (C-type lectin domain containing 14A)
- CXCL12 (C-X-C motif chemokine ligand 12)
- C1QTNF5 (C1q and TNF related 5)
- BGN (biglycan)
- DDR2 (discoidin domain receptor tyrosine kinase 2)
- CDH11 (cadherin 11)
- ARHGEF15 (Rho guanine nucleotide exchange factor 15)
- JAM2 (junctional adhesion molecule 2)
- GALNT15 (polypeptide N-acetylgalactosaminyltransferase 15)
- COL15A1 (collagen type XV alpha 1 chain)
- ABI3BP (ABI family member 3 binding protein)
- CDH5 (cadherin 5)
- PAMR1 (peptidase domain containing associated with muscle regeneration 1)
- COX7A1 (cytochrome c oxidase subunit 7A1)
- HSPB6 (heat shock protein family B (small) member 6)
- PODN (podocan)
- TNS1 (tensin 1)
- FGD5 (FYVE, RhoGEF and PH domain containing 5)
- POSTN (periostin)
- AEBP1 (AE binding protein 1)
- CD34 (CD34 molecule)
- LDB2 (LIM domain binding 2)
- MFAP4 (microfibril associated protein 4)
- KDR (kinase insert domain receptor)
- ADH1B (alcohol dehydrogenase 1B (class I), beta polypeptide)
- RASL12 (RAS like family 12)
- IGFBP5 (insulin like growth factor binding protein 5)
- APLNR (apelin receptor)
- RGS5 (regulator of G protein signaling 5)
- LAMA4 (laminin subunit alpha 4)
- ERG (ETS transcription factor ERG)
- MGP (matrix Gla protein)
- ABCA8 (ATP binding cassette subfamily A member 8)
